# neonatal period electroclinical syndrome

Organism: Rattus norvegicus
Source: Alliance of Genome Resources disease annotations
Evidence codes: IEA electronic annotation

An electroclinical syndrome with onset in the neonatal period less than 44 weeks of gestational age.

Associated genes (1):
- Fars2 (phenylalanyl-tRNA synthetase 2, mitochondrial): implicated via orthology, IEA based on FARS2 (Hsa), PheRS-m (Dme)

Further genes annotated to more specific terms (125):
Idh3b, Gabra1, Sik1, Ntrk2, Trak2, Guf1, Scn5a, Trak1, Kcnb1, Ugdh, Fgf10, Atp1a2, Piga, Mdh1, Phactr1, Cux2, Kcnt2, Arx, Itpa, Got2, Frrs1l, Dnm1, Actl6b, Slc1a2, 4933405O20Rikl,
Fgf12, Dnm2, Scn8a, Slc12a5, Cacna1a, Fgf16, Wwox, Stxbp2, Kcna2, Uba5, Aars1, Slc25a22, Pigb, Dock7, Neurod2, Tbc1d24, Fgf13, Fgf5, Gnao1, Idh3a, Sptan1, Eef1a1-ps15, Got2-ps6, Cdk5rap3, Pars2,
Slc25a12, Necap1, Gabra2, Szt2, Slc13a5, Eef1a2, Rhobtb2, Dmxl2, Scn11a, Fgf6, Scn1b, Scn7a, Hap1, Gabrb1, Adam22, Fgf22, Eef1a1, St3gal3, Ap3b2, Arhgef9, Kcnq5, Fgf3, Scn2a, Grin2b, Dalrd3,
Smc1a, Pacs2, Stxbp1, Gabrg2, Scn1a, Scn9a, Kcnq3, Scn3a, Ddrgk1, Cnpy3, Cdk19, Scn10a, Gad1, Pnkp, Ufsp2, Gabra5, Cplx1, Hnrnpu, Cacna1e, Hcn1, Cdkl5, Pigq, Rhobtb1, Pigp, Fgf7,
Gabrb3, Cdk8, Ugp2, Dnm3, Mdh2, Gabbr2, Rnf13, Alg13, Cyfip2, Arv1, Eef1a1l1, Cad, Plcb1, Gls, Idh3g, Kcnq2, Synj1, Slc35a2, Dennd5a, Rars2, Scn4a, Kcnt1, Grin2d, Ywhag, Gls2

Identifier: DOID:0050702
Parent terms: is a electroclinical syndrome
Child terms with annotated genes: early infantile epileptic encephalopathy (124); benign neonatal seizures (3); early myoclonic encephalopathy (1)
